multiple sclerosis
Drosophila melanogaster, Alliance of Genome Resources disease annotations

A demyelinating disease that involves damage to the fatty myelin sheaths around the axons of the brain and spinal cord resulting in demyelination and scarring.

Identifier: DOID:2377
Synonyms: acute fulminating multiple sclerosis; disseminated sclerosis; generalized multiple sclerosis; insular sclerosis; MS; MS (Multiple Sclerosis)
Parent terms: is a Demyelinating Autoimmune Diseases, CNS
Child terms with annotated genes: primary progressive multiple sclerosis (4); relapsing-remitting multiple sclerosis (26)
Evidence codes: IEA electronic annotation

Associated genes (64):
- mt:ND1 (mitochondrial NADH-ubiquinone oxidoreductase chain 1): marker via orthology, IEA based on MT-ND1 (Hsa)
- D (Dichaete): marker via orthology, IEA based on SOX2 (Hsa)
- Spn27A (Serpin 27A): marker via orthology, IEA based on AGT (Hsa)
- Spn28B (Serpin 28B): marker via orthology, IEA based on AGT (Hsa)
- bib (big brain): implicated via orthology, IEA based on AQP4 (Hsa)
- C901 (C901): implicated via orthology, IEA based on NOTCH4 (Hsa)
- CG32264 (uncharacterized protein): implicated via orthology, IEA based on PHACTR2 (Hsa)
- Hsc70-4 (Heat shock protein 70 cognate 4): marker via orthology, IEA based on HSPA8 (Hsa)
- Spn47C (Serpin 47C): marker via orthology, IEA based on AGT (Hsa)
- Ptp69D (Protein tyrosine phosphatase 69D): implicated via orthology, IEA based on PTPRC (Hsa)
- Spn28F (Serpin 28F): marker via orthology, IEA based on AGT (Hsa)
- Prosbeta1 (Proteasome beta1 subunit): implicated via orthology, IEA based on PSMB9 (Hsa)
- Spn28Db (Serpin 28Db): marker via orthology, IEA based on AGT (Hsa)
- ND-49 (NADH dehydrogenase (ubiquinone) 49 kDa subunit): implicated via orthology, IEA based on NDUFS2 (Hsa)
- Tehao (tehao): marker via orthology, IEA based on TLR4 (Hsa)
- Spn55B (Serpin 55B): marker via orthology, IEA based on AGT (Hsa)
- PolG1 (DNA polymerase gamma subunit 1): implicated via orthology, IEA based on POLG (Hsa)
- mt:ND2 (mitochondrial NADH-ubiquinone oxidoreductase chain 2): implicated via orthology, IEA based on MT-ND2 (Hsa)
- mt:ATPase6 (mitochondrial ATPase subunit 6): implicated via orthology, IEA based on MT-ATP6 (Hsa)
- cac (cacophony): marker via orthology, IEA based on CACNA1B (Hsa)
- Drip (drip): implicated via orthology, IEA based on AQP4 (Hsa)
- Spn53F (Serpin 53F): marker via orthology, IEA based on AGT (Hsa)
- beta4GalNAcTA (beta1,4-N-acetylgalactosaminyltransferase A): marker via orthology, IEA based on B4GALT5 (Hsa), B4GALT6 (Hsa)
- CG8916 (uncharacterized protein): implicated via orthology, IEA based on GABRA3 (Hsa)
- Rho1 (Rho1): marker via orthology, IEA based on RHOA (Hsa)
- GstT2 (Glutathione S transferase T2): implicated via orthology, IEA based on GSTT1 (Hsa)
- Mcr (Macroglobulin complement-related): implicated via orthology, IEA based on A2M (Hsa)
- CtsB (Cathepsin B): marker via orthology, IEA based on CTSB (Hsa)
- Eglp2 (Entomoglyceroporin 2): implicated via orthology, IEA based on AQP4 (Hsa)
- Spn42Dd (Serpin 42Dd): marker via orthology, IEA based on AGT (Hsa)
- Eglp1 (Entomoglyceroporin 1): implicated via orthology, IEA based on AQP4 (Hsa)
- Spn38F (Serpin 38F): marker via orthology, IEA based on AGT (Hsa)
- hh (hedgehog): marker via orthology, IEA based on SHH (Hsa)
- Spn31A (Serpin 31A): marker via orthology, IEA based on AGT (Hsa)
- ema (endosomal maturation defective): implicated via orthology, IEA based on CLEC16A (Hsa)
- HDAC1 (Histone deacetylase 1): marker via orthology, IEA based on HDAC1 (Hsa)
- Est-P (Esterase P): marker via orthology, IEA based on ACHE (Hsa)
- Hsc70-1 (Heat shock protein 70 cognate 1): marker via orthology, IEA based on HSPA8 (Hsa)
- Jhedup (Juvenile hormone esterase duplication): marker via orthology, IEA based on ACHE (Hsa)
- Grd (Glycine receptor): implicated via orthology, IEA based on GABRA3 (Hsa)
- Eglp4 (Entomoglyceroporin 4): implicated via orthology, IEA based on AQP4 (Hsa)
- Hsp83 (Heat shock protein 83): implicated via orthology, IEA based on HSP90AB1 (Hsa)
- Mvl (Malvolio): implicated via orthology, IEA based on SLC11A1 (Hsa)
- GstT1 (Glutathione S transferase T1): implicated via orthology, IEA based on GSTT1 (Hsa)
- Lrch (Leucine-rich-repeats and calponin homology domain protein): implicated via orthology, IEA based on Lrch1 (Mmu)
- GstT4 (Glutathione S transferase T4): implicated via orthology, IEA based on GSTT1 (Hsa)
- ci (cubitus interruptus): marker via orthology, IEA based on GLI1 (Hsa)
- Spn88Ea (Serpin 88Ea): marker via orthology, IEA based on AGT (Hsa)
- CG4757 (uncharacterized protein): marker via orthology, IEA based on ACHE (Hsa)
- Spn43Aa (Serpin 43Aa): marker via orthology, IEA based on AGT (Hsa)
- Spn88Eb (Serpin 88Eb): marker via orthology, IEA based on AGT (Hsa)
- ND-49L (NADH dehydrogenase (ubiquinone) 49 kDa subunit-like): implicated via orthology, IEA based on NDUFS2 (Hsa)
- nec (necrotic): marker via orthology, IEA based on AGT (Hsa)
- M6 (M6): implicated via orthology, IEA based on PLP1 (Hsa)
- CG9095 (uncharacterized protein): implicated via orthology, IEA based on CD46 (Hsa)
- Ace (Acetylcholine esterase): marker via orthology, IEA based on ACHE (Hsa)
- GstT3 (Glutathione S transferase T3): implicated via orthology, IEA based on GSTT1 (Hsa)
- unc-104 (uncoordinated-104): implicated via orthology, IEA based on KIF1B (Hsa)
- Tl (Toll): marker via orthology, IEA based on TLR4 (Hsa)
- Ser (Serrate): implicated via orthology, IEA based on JAG1 (Hsa) | marker via orthology, IEA based on JAG1 (Hsa)
- Spn28Da (Serpin 28Da): marker via orthology, IEA based on AGT (Hsa)
- park (parkin): marker via orthology, IEA based on PRKN (Hsa)
- Hr96 (Hormone receptor-like in 96): implicated via orthology, IEA based on VDR (Hsa)
- Khc (Kinesin heavy chain): implicated via orthology, IEA based on KIF5A (Hsa)

Further genes annotated to more specific terms (24):
Cht10 Cht11 Cht2 Cht4 Cht5 Cht7 Cht8 Cht9 CtsL2 CtsL3 Idgf1 Idgf2 Idgf3 Idgf4 Idgf5 Idgf6 Klc kon Snmp1 Snmp2 sona Spn28Dc stl Timp
